# hsa-miR-3175

Organism: Homo sapiens
Source: Harmonizome dataset TargetScan Predicted Nonconserved microRNA Targets
Set type: microRNA
Association: target gene-microRNA associations predicted using nonconserved miRNA seed sequences
Measurement: association by computational motif search

Genes (803):
OSBP2, REG3G, ECT2L, ZNF688, TIMCC, RETREG3, RBM17, IRGQ, SPOCK2, ALDH3A2, CREG2, MARK1, DNAH8, NOVA1, UBE2O, AGGF1, PIP4K2B, PNPLA3, ACTL10, UGT3A2, FPGS, ARF6, GREB1, SPATA31D3, SPATA31D1,
RIOK2, FAM186B, STRN, PCM1, BRME1, NHERF1, PTPRH, FARP2, RUFY3, DNAL1, FBXL2, STMND1, PPP4R3B, ZSCAN20, SVIL, C20orf202, STMN1, SPRR2G, NOC3L, CLDN11, UPB1, OGN, IRAG2, KRT25, SH3D19,
SNRNP27, KIAA0825, ZNF662, FKBP7, CSNK1A1L, DAGLA, ZNF100, SLC25A13, SENP2, SNCB, SYNPO, VCAN, FNTB, FBXO9, JAGN1, PLEKHB2, NPRL3, COA7, SCAF1, AUNIP, MTHFD2, SEMA6A, IFI6, SNX9, SLC14A2,
PCDHB4, PRKACB, CARD10, SLC6A4, ANAPC13, HHLA2, CYP11B1, BRPF3, IL5RA, MPV17L, GSTM2, ISLR, CD300A, CELF3, ZNF273, GSDMB, OCA2, ANKRD13A, CHURC1-FNTB, THY1, PPP1R13L, ASH2L, COMMD9, UCHL1, TRIM21,
MYEOV, ZNF689, STMN2, RD3, ZNF211, JRK, LPCAT3, SEZ6L2, COP1, SUGCT, CKAP2L, PLD1, RBP4, B4GALT3, C10orf53, WDR46, ZNF626, ODAD3, GLDC, CPA5, PCP4L1, ERV3-1, EPS8L1, SMDT1, PRKAR1A,
GJB4, FKBP10, PDZD7, CASP8, CARNS1, GABPB1, BCL6B, CPS1, SMIM24, PCSK6, P4HA3, MPDU1, TREM1, RERE, PPP2R5D, CLEC2D, CZIB, LTBP1, HSF2BP, CASP14, REXO4, WNK3, SPRING1, ATAD3C, KRTAP5-4,
ZNF575, PRUNE1, CDCA5, RNASEH2C, PA2G4, DIABLO, OPN5, DDX17, LYPD5, POLDIP2, RAB7A, KHDRBS1, TAF15, PHF2, SF3B3, ACSM1, PLA2G12B, PRR23B, UNC119, DCAF11, GPR84, APOA5, HMG20B, DAZAP1, RPRD1A,
SYCE2, AK9, TBC1D2B, COL26A1, ATAT1, NIPSNAP2, ABCG2, TMEM143, MROH6, CHAD, WBP2NL, PELO, MTRR, TULP3, STX3, CSNK1A1, SOBP, FBXL14, NCOA5, CTSS, PPP1R17, NYNRIN, SMIM10, TSR3, VSTM4,
VASH1, CLDN5, UGDH, WDR38, FOXD3, SMOC1, LTF, PTK2B, RHEX, ALOX12B, ETV3L, AKNA, APOBEC3C, APOBEC3F, APOBEC3D, ZSCAN31, ARMC8, WNT10B, GLDN, EHMT2, FAM241A, PROSER2, VNN1, ZNF503, DHDDS,
ZNF502, CDC20B, SIRPB1, AKR7L, PLXNB3, CD53, DIDO1, NHLH1, NAPA, RASD2, TMT1B, KIAA1671, TCP10L2, NME9, PTPN9, GPX5, FKBP4, LCE3E, LCE3D, SLC30A3, THRSP, EVC, SSX1, EIF5A, SLC16A2,
ZNF557, KDM4B, TRIM17, KHNYN, MYO9B, CLDN9, ZNF280B, SRRM3, CHD4, PITPNM2, LOC100506422, P2RY2, BMP1, RAP1GDS1, MED29, DIO2, PPP4C, TTC7B, GPR55, NUDT12, NETO1, BAK1, TBC1D5, ADAMTS19, RUNX1,
ENTREP2, SCRT2, RSKR, MYO1H, ITPKB, ERAL1, OBSL1, LENEP, LMAN1L, HDDC2, C19orf84, HDDC3, PLOD3, MYPOP, GGA1, KRT15, RHPN1, SLC38A12, SV2A, UGT3A1, AMIGO2, PTDSS1, RAD9A, FOXP4, NAPEPLD,
HOXC4, NRG4, DHX37, FGD2, KALRN, ERVV-1, ZHX2, ZNF609, MED9, RIMS1, RBP1, KRAS, RAVER1, NRL, SLC39A11, TEF, NFYC, CNN2, TPX2, TAL1, DYDC2, MPDZ, RAD51B, FHL3, ZNF445,
SPOCK3, CPNE2, MYL6, CXCR3, ARHGAP17, PRPS1, AQP3, APLNR, UBR3, MMS22L, U2AF2, CADM4, CAMK2N2, AK4, TMEM59L, WARS1, AGPAT1, GIGYF1, SMG6, ALPI, ZC3H7B, OTUD4, SEC23IP, FAM168A, SYT7,
DAZAP2, BPNT2, DCDC1, UBIAD1, CST3, GGTLC1, CCDC61, IGLL5, PCDH1, CFTR, PNPLA5, MDGA2, TGM3, AIPL1, CST2, RASSF3, HDAC7, TMEM14EP, DISP2, SFTPB, DACT3, SYNM, GFAP, NUDT4, ARHGAP35,
UBQLN2, FIZ1, MGRN1, CSF1, MCMDC2, C1QTNF6, MTMR8, CYBRD1, GGT1, SSX4, CAMK2A, CHID1, SSX4B, SLC38A10, ZNF671, CD300LD-AS1, ABLIM3, SNX32, SSX7, QRICH1, ZNF337, NEFL, WDR81, ADCY2, RAB11B,
HS3ST4, KLK6, CYSLTR2, RAB33B, MCTS1, SSR1, RBBP5, SPDYA, PCDHGB7, ZYG11B, IGFBP5, PCDHGA8, ZNF740, PHLDB1, SEPTIN5, GIMAP6, FSD1, PGAP3, PCDHGB3, LZTS3, PCDHGA1, PCDHGA7, COG4, PRKCG, SIRPB2,
RACGAP1, PCDHGA4, PCDHB11, DMRTA2, PCDHGA10, MSC, PCDHGA2, PCDHGA3, ULK3, SFRP5, CD4, PCDHGA5, PCDHGA6, LY6H, B3GNT7, C16orf46, SSX2, TMEM109, ANKFY1, PCDHGC5, RIC1, SEMA4B, FOXJ1, BIRC2, ZFYVE28,
PCDHGB2, FOXF1, PCDHGA11, PCDHGB4, KLHDC7B, SSX2B, PCDHGB5, PCDHGB6, GIT1, NDOR1, PCDHGB1, PCDHGC4, DAAM2, POU3F2, EFTUD2, B3GAT1, SRRM4, PCDHGA12, PCDHGA9, FHIT, KIRREL1, EIF4E1B, CLDN18, PCDHGC3, STC1,
MYH9, FZR1, RHOF, KCNG4, SFRP1, RAB43, EHD1, DERL3, PAFAH1B1, SAMD9L, RCE1, SYVN1, CAPNS1, MAK16, SLC45A3, FEV, C6orf141, KMT5C, PIP4P1, ZMAT3, PRLHR, PROK1, SNX15, MGA, TMIE,
FAM43B, SIRPA, CC2D1A, PCBP4, ATP6V1F, CERCAM, CCDC22, GLT1D1, KNCN, MXRA8, VAX1, CCDC85A, S100A16, PRUNE2, TXNRD3, MRC2, METTL9, LHX3, EDN3, NAIF1, KAT8, RHBDD2, TRNT1, TMEM198, CRP,
IDI2, ECE2, CRMP1, HMX1, TSEN15, MSN, SLC25A19, LMNA, ARL4D, CCR5, PHKG2, ARHGAP23, SHISA6, SYNC, PRLR, ERP44, PHTF2, RCC1, ABCD4, PDE4A, TRPM2, MAD1L1, ADAMTSL4, SAV1, ACVRL1,
KIF1C, MIEN1, CARINH, LINC01565, ZFC3H1, DUSP10, EIF5AL1, ITIH5, HSPA9, ARHGAP4, UBALD2, RIPK1, LHX1, COTL1, ANKRD26, FAM234A, SLC2A1, EDC3, FAM110A, ULK2, EFS, KDM5D, SLC25A40, SSBP4, ASTN1,
BICRA, COL1A1, RERG, ACACA, SPEF2, MARK4, BCDIN3D, BARHL1, ARX, GUCD1, SLC9A9, DHRS12, DOK7, NRF1, SAMD4B, SLC35E2B, SKIL, ADD1, CDK2AP1, STMN3, STK24, FOSL2, SAMD8, ING4, TBX2,
VPS72, PHLPP1, CRACR2B, DDN, SNX19, CARD14, TBC1D23, ADCYAP1, AQP2, JMJD7, KIAA0753, BANF1, CCDC85C, PFKL, SMAP2, DNAJC25, PSMC2, RAP2B, SDC1, EPHB4, MEF2D, DTNA, HMGXB4, PM20D1, CD300LG,
HS3ST3B1, CYBC1, CELSR2, TRPM6, ATF7, CTDSP1, TMPRSS13, PKDCC, RFX1, ESPN, KCTD20, PDE6G, C3orf70, SAG, MAT1A, SRCIN1, FAM161B, TMEM9, CRISP2, EGFL6, ZNF410, FOXC1, NECTIN1, DPPA4, GABPA,
MAU2, KCNIP2, LARP4B, OPN3, BEGAIN, SLC9C2, ZNF384, FCRL3, C6, MIA3, KCNC3, CCDC102B, UNC13D, SPTLC3, UAP1L1, C11orf24, TRPC5, PPHLN1, FZD7, DIPK1B, NIPA2, TULP1, CYB5R5, FA2H, LYRM1,
AKAP3, TCP11L1, TRANK1, BGN, EMSY, ULBP1, TBC1D13, NRG1, ALDH1L2, MYRF, OTOR, RBFOX2, PPDPF, UBXN7, KRTAP4-9, ABCC10, BIN3, PBX1, CAPS, AFF1, MUM1, MUC20, MARCKS, GPRC5B, FKBP5,
VSIR, SEMA4F, LANCL2, SLC9A8, NEBL, WNT4, CCDC71L, CAPN1, CSNK2A1, ADRA2B, SCN4B, RALB, NRXN1, XKR6, NAALADL2, KCNA6, PCBD1, ENAM, MTTP, CCBE1, KCNAB2, SLCO2A1, CLIP1, SLC6A8, CENPP,
GRPEL1, ERCC1, TRIM58, ZNF461, SPATA31D4, TMEM268, DCBLD2, BAZ1B, MLXIP, EHD2, PPARA, HIGD2A, MTAP, PYCR3, RTBDN, CRIPT, GIMAP4, OAS2, ATF3, TBL1XR1, HCN4, WDR91, IGF1R, CSF2RB, MYL12A,
RBL2, PLIN3, MS4A1, HMGCS2, GCSAML, FAM124A, GALNT16, CEP63, ATP9A, KLF14, SCN3B, CSRP1, SEC61A2, TRIM61, GNL3L, FGFRL1, GRAMD2A, CAPN6, BCL2L1, RSU1, IL17A, CNOT1, MED19, MON2, RARG,
DERL1, SUMF2, RGS20, MTMR12, PPP1R16B, KRT1, UBA5, TMEM105, GAPDH, ZNF490, PAG1, DESI2, COL2A1, EPS15, LINC02874, SCFD2, FAM222A, ZNF578, IRX6, BARHL2, PIANP, CYFIP2, GDF11, SLC37A1, PPP1R18,
DGKQ, SBNO1, SMARCC2

Link: http://www.targetscan.org/cgi-bin/targetscan/vert_70/targetscan.cgi?mirg=hsa-miR-3175
